Phenotype: normal protein localization to nuclear envelope
Species: Schizosaccharomyces pombe
Database: PomBase single-locus phenotype annotations
Description: A cell phenotype in which the localization of a protein to the nuclear envelope is normal (i.e. indistinguishable from wild type).
Identifier: FYPO:0005612
Synonyms: normal protein localisation to nuclear envelope
Parent terms: is a normal protein localization
Child terms with annotated genes: normal protein localization to nuclear envelope during vegetative growth (2); normal protein localization to nuclear envelope during G0 to G1 transition (1)

Genes whose perturbation gives this phenotype (3):
- pcp1 (gamma tubulin complex linker, pericentrin/kendrin Pcp1): pcp1-18 (amino_acid_mutation, Not assayed or wild type, cell growth assay) PMID:19942852
- lem2 (LEM domain nuclear inner membrane protein Heh1/Lem2): lem2deltaN (partial_amino_acid_deletion, Not assayed or wild type, microscopy) PMID:26744419; lem2-LuC (partial_amino_acid_deletion, Not assayed or wild type, Co-immunoprecipitation experiment) PMID:29292846; lem2-NLu (partial_amino_acid_deletion, Not assayed or wild type, microscopy) PMID:29292846; 1 more
- bqt4 (integral nuclear inner membrane protein Bqt4): bqt4-R48E (amino_acid_mutation, Not assayed or wild type, microscopy) PMID:30462301; bqt4-F46A (amino_acid_mutation, Not assayed or wild type, microscopy) PMID:30462301; bqt4-3E-A (amino_acid_mutation, Not assayed or wild type, Enzyme assay data) PMID:30503780; 2 more

Further genes annotated to more specific terms (2):
- alp14 (microtubule polymerase alp14)
- cwh43 (glycosylceramide biosynthesis protein)
